Organism: Homo sapiens
Source: Harmonizome dataset GWASdb SNP-Phenotype Associations
Set type: phenotype
Association: gene-phenotype associations by manual GWAS curation
Measurement: genetic association by data aggregation from genome-wide association and other genetic association studies

Genes (15):
- MAML3 (mastermind like transcriptional coactivator 3)
- LPA (lipoprotein(a))
- NHERF2 (NHERF family PDZ scaffold protein 2)
- HLA-B (major histocompatibility complex, class I, B)
- PIEZO1 (piezo type mechanosensitive ion channel component 1 (Er blood group))
- SLC17A3 (solute carrier family 17 member 3)
- ZNF385D (zinc finger protein 385D)
- REXO4 (RNA exonuclease 4)
- MYLK (myosin light chain kinase)
- ZBTB16 (zinc finger and BTB domain containing 16)
- TNFRSF1A (TNF receptor superfamily member 1A)
- AXIN1 (axin 1)
- PDIA2 (protein disulfide isomerase family A member 2)
- CD44 (CD44 molecule (IN blood group))
- CSF1R (colony stimulating factor 1 receptor)

Gene set: abnormality of the aortic valve
Any abnormality of the aortic valve. (Human Phenotype Ontology, HP_0001646)
Link: http://jjwanglab.org/gwasdb/gwasdb2/gwasdb2/go_trait/HP:0001646
